cellular response to nitrogen starvation
Candida albicans SC5314, Gene Ontology annotations

Any process that results in a change in state or activity of a cell (in terms of movement, secretion, enzyme production, gene expression, etc.) as a result of deprivation of nitrogen.

Identifier: GO:0006995
Parent terms: is a cellular response to starvation; is a cellular response to nitrogen levels
Child terms with annotated genes: positive regulation of G2/M transition of mitotic cell cycle involved in cellular response to nitrogen starvation (1)
Aspect: biological process
Evidence codes: IBA biological aspect of ancestor; IEP expression pattern; IMP mutant phenotype

Genes annotated directly (10):
- ATG1 (serine/threonine protein kinase): acts upstream of or within, IMP PMID:38132782
- ATG11: acts upstream of or within, IMP PMID:38132782
- ATG13: acts upstream of or within, IMP PMID:38132782
- ATG18: acts upstream of or within, IMP PMID:38132782
- GCN4 (amino acid starvation-responsive transcription factor): acts upstream of or within, IMP PMID:37744106
- GTR1 (Rag GTPase): acts upstream of or within, IMP PMID:29152581
- MBF1 (Mbf1p): acts upstream of or within, IMP PMID:37744106
- MEP1 (ammonium permease): acts upstream of or within, IEP PMID:15819622
- MEP2 (ammonium permease): acts upstream of or within, IEP PMID:15819622
- RHB1 (putative GTPase): acts upstream of or within, IMP PMID:29152581

Genes annotated directly: involved in, IBA (4):
- APG7 (Apg7p)
- AUT7 (ubiquitin-like protein)
- ATG5
- CAALFM_C402670WA (beclin 1)

Further genes annotated to more specific terms (1):
RIM15
